# GINS complex

Organism: Bos taurus
Source: Gene Ontology annotations
Aspect: cellular component
Evidence codes: IBA biological aspect of ancestor; IEA electronic annotation

A heterotetrameric protein complex that associates with replication origins, where it is required for the initiation of DNA replication, and with replication forks.

Genes annotated directly (3):
- GINS4 (GINS complex subunit 4): part of, IBA; IEA
- GINS3 (GINS complex subunit 3): part of, IBA; IEA
- GINS1 (GINS complex subunit 1): part of, IEA; IBA

Identifier: GO:0000811
Synonyms: Go, Ichi, Ni and San complex
Parent terms: is a DNA replication preinitiation complex; part of nuclear chromosome
